Organism: Sus scrofa
Source: Gene Ontology annotations
Aspect: cellular component
Evidence codes: IBA biological aspect of ancestor; IEA electronic annotation

Genes annotated directly (4):
- CSDE1 (cold shock domain containing E1): part of, IBA; IEA
- HNRNPD (heterogeneous nuclear ribonucleoprotein D): part of, IEA
- PABPC1 (poly(A) binding protein cytoplasmic 1): part of, IEA
- PAIP1 (poly(A) binding protein interacting protein 1): part of, IEA

GO term: mCRD-mediated mRNA stability complex
A protein complex that binds to, and promotes stabilization of, mRNA molecules containing the major coding region instability determinant (mCRD) by bridging the mCRD domain and the poly(A) tail of the mRNA. In human, it consists of CSDE1, HNRPD, PABPC1, PAIP1 and SYNCRIP.
Identifier: GO:0106002
Synonyms: major coding region determinant of instability-mediated mRNA stability complex; major coding region instability determinant-mediated mRNA stability complex; major coding region instability determinant-poly(A)-bridging complex; major coding-region determinant of instability - poly(A) tail-bridging complex; mCRD-poly(A)-bridging complex
Parent terms: is a protein-containing complex; part of cytosol
